# RP11-268G13.1

Organism: Homo sapiens
Source: miEAA, NPInter mature

microRNAs (4):
- hsa-miR-106a-3p
- hsa-miR-381-3p
- hsa-miR-582-3p
- hsa-miR-300
